Transcription factor: ZNF415 (zinc finger protein 415)
Species: Homo sapiens
Database: ChEA3 tissue library, fibroblast
Content: genes co-expressed with the factor in samples of this tissue

Co-expressed genes (300):
RAC1P7, MTCO3P18, STPG2, MTCO3P42, RBPMSLP, MRPL35P4, MTCL1P1, SAR1A, SKP1, ASS1P7, SEC22B, FTLP2, ARMS2, NDUFV2P1, AC023128.2, ARID5B, CHURC1, RBMX2P1, BP-2168N6.1, LYSET, PPP1CB, CAPZA2, SDHD, RP11-481E4.1, IAH1,
KRT12, JAK3, CAPZA1, WASHC3, ATP5F1C, IQCK, RAP2B, PRH1, SOCS2P1, RP11-295P22.4, DPH6, C6orf62, C1orf56, MTCO2P8, BANF1P4, TBL1XR1, TMBIM4, ATP5MC2P3, DMGDH, EAPP, FAM114A1, RP11-73B8.1, PIP4K2A, CCNJP2, AC136612.1,
CSNK1A1, RPL7P50, COMMD8, TCEAL8, CLEC4A, PSMA5, RP11-288E14.2, BICC1, NBDY, RP5-891H21.5, RPL7P56, FAM166AP7, DPYSL2, CNIH4, CYP4F60P, RP11-9G10.1, IMPG1, SPCS1, CHP1, HACD4, RP11-16F15.2, TMEM242, AC073464.11, EEF1A1P25, RP1-72A23.1,
RP11-583F2.1, ANXA2, NBR2, HSBP1, RPL36AP15, RP11-478B9.2, MYL12B, CCDC157, EEF1A1P36, IFT43, MOCS2, CDK7, TANK, LILRB5, ARF6, RP11-201K10.3, RP11-195B21.3, HSCB, DDX50P2, PSTK, CR848007.2, DCTN6, BABAM2, RAD51AP1P1, SLC47A2,
MTND4P10, COMMD3, TLK1, TOB1, TMEM35B, ZNG1B, UGT2B15, SRP14, INSL6, TMEM239, PRELID3BP3, ZNG1A, EEF1A1P34, TRA2A, BSCL2, ATP5PB, RP5-988G15.1, RP11-254A17.1, TRIAP1, SEPTIN7, SCP2, LSM12, DEMA1, RP11-113D6.10, PIGP,
SVBP, FNIP1, SLC25A5P1, MGST3, VPS29, ARF1P1, AC097523.1, SLC35A1, DUSP11, NKIRAS1, SCFD1, CDC42P3, RP11-778D9.4, UBE2B, RP4-535B20.2, TSPYL1, PSMB5, PSME2P2, RP11-466C23.5, G6PC1, TNFRSF11B, COPS5, ATG12, TFPI, VPS35,
ARL6IP5, TMCO1, NAA20, RP11-225N10.3, NUDT5, PPCS, HCST, EEF1A1P2, PDHB, AC079834.1, RP13-824C8.2, VAMP5, TMEM60, RPS16P9, SDHB, TMEM14A, SDF2, MAP3K13, APOBEC3C, AC006011.4, DUSP28, FTLP5, MARCKS, PHACTR2, SLC26A8,
RPL3P8, TPTE2P6, MORF4L1, RPL7P26, SLC22A11, PRXL2C, TOR1AIP2, LYL1, TP53TG3D, NDUFA5, IFT25, BET1, PMPCB, DGUOK, RP11-9D8.1, ANAPC13, SRI, COMMD3-BMI1, AKR1B10P2, STX8, CGRRF1, OSTC, PIWIL3, DYNLT2B, YPEL5,
HNRNPA1P15, GHC-210E9.2, PFDN5, NDUFB3, AFG1L, SLC50A1, POTEC, DPY30, CHMP4A, PSMA1, RP11-611O2.3, GAPDHP65, RP11-448G4.2, COMMD9, DAD1, FBXO6, RP11-809N15.3, TRAPPC3L, MPV17, RPL5P17, SPATA1, PINLYP, TMEM208, UBL7, CMC1,
METTL22, RPL5P27, NBPF17P, NUDT19, AC018738.2, IL10RB, TMEM53, PRR4, TAF9, VTA1, AP002962.1, ZNF442, SMIM8, DCUN1D4, TBPL1, ERGIC2, CWC22, AC024592.12, ATP5F1CP1, RPL5P6, FKBP7, CTTN, C1GALT1C1, SMIM26, PRPF18,
RP11-195C7.3, LAMTOR3, MRPL33, RP11-111F16.2, TMEM267, NDUFV2, ERG28, RP11-85G20.2, RP11-302F12.2, FAM186A, C14orf119, EEF1GP1, NXNL2, ZBED11, BKGD, RPL15, GGT6, SPRYD7, CYB5A, CNN2P4, MTLN, EXOC3L2, SLC38A6, MTRES1, TMEM126A,
PPIAL4F, NMI, ATP6V1D, ZNF549, RP11-353H3.1, GAPDHP64, SMPDL3A, FREM3, FRG1HP, DAMA-236L13.20, COA3, CRBN, RPS3AP47, RAP1GDS1, TSTD3P, PPP3CA, NDUFC1, SPAG16, RP11-624J6.2, UBE2V1, PCID2, CYP20A1, ZNF706, CTA-242H14.1, PHYH
